Organism: Mus musculus
Source: miEAA, miRPathDB GO Cellular component mature

microRNAs (1):
- mmu-miR-2861

microRNA set: transcriptional repressor complex
